Organism: Homo sapiens
Source: LncTarD

Positively regulated targets (1):
- VASH1 (vasohibin 1): Prostate cancer, ceRNA(miR-4534), cell proliferation(+);cell migration(+);cell invasion(+); PMID 31712637

Regulator (lncRNA or gene): RBMS3-AS3 (RBMS3 antisense RNA 3)
